Organism: Pseudomonas aeruginosa PAO1
Source: Gene Ontology annotations
Aspect: biological process
Evidence codes: IBA biological aspect of ancestor

Genes annotated directly (1):
- fahA (fumarylacetoacetase): involved in, IBA

GO term: homogentisate catabolic process
The chemical reactions and pathways resulting in the breakdown of homogentisate.
Identifier: GO:1902000
Synonyms: homogentisate breakdown; homogentisate catabolism; homogentisate degradation
Parent terms: is a phenol-containing compound catabolic process; is a benzene-containing compound metabolic process; is a monocarboxylic acid catabolic process
